Curated Gene Ontology annotations of one organism
Evidence codes: EXP inferred from experiment; IDA direct assay

cytoplasmic side of plasma membrane (cellular component, GO:0009898)
- xylQ (Alpha-xylosidase XylQ): located in, IDA PMID:9573180

plasma membrane (cellular component, GO:0005886)
- xylQ: located in, EXP PMID:9573180

L-lactate dehydrogenase (NAD+) activity (molecular function, GO:0004459)
- ldh (L-lactate dehydrogenase): enables, EXP PMID:1425707

alpha-D-xyloside xylohydrolase activity (molecular function, GO:0061634)
- xylQ: enables, IDA PMID:9573180

carbohydrate transmembrane transporter activity (molecular function, GO:0015144)
- xylP (Isoprimeverose transporter): enables, IDA PMID:9683504

solute:monoatomic cation symporter activity (molecular function, GO:0015294)
- xylP: enables, IDA PMID:9683504

carbohydrate metabolic process (biological process, GO:0005975)
- xylQ: involved in, IDA PMID:9573180

carbohydrate transmembrane transport (biological process, GO:0034219)
- xylP: involved in, IDA PMID:9683504

Organism: Lactiplantibacillus pentosus
